Helodermin-preferring VIP receptor (VIPR2)
Therapeutic Target Database, clinical trial target

Gene: VIPR2
Synonyms: Vasoactive intestinal polypeptide receptor 2; VPAC2; VIPR2; VIP-R-2; Pituitary adenylate cyclase-activating polypeptide typeIII receptor; PACAP-R3; PACAP-R-3; PACAP type III receptor
Class: GPCR secretin
Function: This is a receptor for VIP as well as PACAP-38 and -27,the activity of this receptor is mediated by G proteins which activate adenylyl cyclase. Can be coupled to phospholipase C.

Drugs by highest clinical status
Phase 2: PB1046 (agonist)
Phase 1: RG-7103 (agonist)
Investigative: PB-1120 (modulator); helodermin (agonist); PACAP-27 (agonist)
